Organism: Caenorhabditis elegans
Source: WormEnrichr
Each entry lists genes taking part in a curated pathway.

mig-14, bar-1, lin-17, pry-1, egl-20, mab-5, mig-1 (Wnt Signaling - Q neuroblast migration WP2888)
hif-1, ethe-1, sqrd-1, cysl-1, cysl-2 (Sulfide oxidation pathway WP2235)
srsx-3, inx-19, nsy-7, nsy-4, str-2 (Left/Right Asymmetry in the Nervous System WP2229)
hbl-1, lin-28, lin-29, lin-46, lin-14, lin-41, daf-12, lin-66 (Heterochronic gene regulation of development WP2227)
tald-1, rpia-1, F08F8.7, gspd-1, T25B9.9 (Pentose Phosphate Pathway WP312)
pat-3, vab-19, lin-39, ina-1, eff-1, mab-5 (Vulval development WP1453)
itr-1, asp-4, vha-12, cpr-3, asp-1, clp-2, asp-3, tra-3 (Crystal Toxin Triggered Necrosis Pathway WP3648)
daf-18, daf-16, pdk-1, daf-2, akt-1, age-1, akt-2, sgk-1 (daf-2 or insulin signaling pathway WP17)
kat-1, ech-1.2, hadb-1, dld-1, F54C8.1, ech-6, F54D5.7 (Fatty Acid Beta Oxidation 3 WP499)
lin-17, lin-18, cwn-1, pop-1, mom-2, lin-44, lin-11 (Wnt Signaling in Cell Polarity WP2222)

Collection: WikiPathways 2018
